GO term: positive regulation of smooth muscle contraction
Species: Danio rerio
Database: Gene Ontology annotations
Description: Any process that activates or increases the frequency, rate or extent of smooth muscle contraction.
Identifier: GO:0045987
Synonyms: up regulation of smooth muscle contraction; up-regulation of smooth muscle contraction; upregulation of smooth muscle contraction
Parent terms: is a regulation of smooth muscle contraction; is a positive regulation of muscle contraction
Regulates: positively regulates smooth muscle contraction
Child terms with annotated genes: positive regulation of uterine smooth muscle contraction (2); positive regulation of gastro-intestinal system smooth muscle contraction (1)
Aspect: biological process
Evidence codes: IBA biological aspect of ancestor; IEA electronic annotation

Genes annotated directly (3):
- chrm3a (cholinergic receptor, muscarinic 3a): involved in, IEA
- edn2 (endothelin 2): involved in, IBA
- si:ch211-202p1.5 (si:ch211-202p1.5): involved in, IBA

Further genes annotated to more specific terms (3):
- spx (spexin hormone)
- oxtra (oxytocin receptor a)
- oxtrb (oxytocin receptor b)
